# osteoarthritis

Organism: Homo sapiens
Source: Harmonizome dataset HPO Gene-Disease Associations
Set type: phenotype
Association: gene-phenotype associations by mapping disease genes to disease phenotypes
Measurement: association by data aggregation

A progressive, degenerative joint disease, the most common form of arthritis, especially in older persons. The disease is thought to result not from the aging process but from biochemical changes and biomechanical stresses affecting articular cartilage. In the foreign literature it is often called osteoarthrosis deformans. (Experimental Factor Ontology, EFO_0002506)

Genes (42):
- TRAPPC2 (trafficking protein particle complex subunit 2)
- FBN1 (fibrillin 1)
- KIF7 (kinesin family member 7)
- TRPS1 (transcriptional repressor GATA binding 1)
- EXT1 (exostosin glycosyltransferase 1)
- COL11A2 (collagen type XI alpha 2 chain)
- SCARB2 (scavenger receptor class B member 2)
- FGFR3 (fibroblast growth factor receptor 3)
- COL11A1 (collagen type XI alpha 1 chain)
- TNXB (tenascin XB)
- LMX1B (LIM homeobox transcription factor 1 beta)
- COL9A3 (collagen type IX alpha 3 chain)
- PHEX (phosphate regulating endopeptidase X-linked)
- ATP7B (ATPase copper transporting beta)
- COL9A2 (collagen type IX alpha 2 chain)
- GHR (growth hormone receptor)
- SLC26A2 (solute carrier family 26 member 2)
- MEFV (MEFV innate immunity regulator, pyrin)
- COL2A1 (collagen type II alpha 1 chain)
- EXT2 (exostosin glycosyltransferase 2)
- CLCN7 (Cl-/H+ antiporter 7)
- HPGD (15-hydroxyprostaglandin dehydrogenase)
- ANKH (ANKH inorganic pyrophosphate transport regulator)
- MATN3 (matrilin 3)
- SMAD3 (SMAD family member 3)
- AIP (AHR interacting HSP90 co-chaperone)
- MMP13 (matrix metallopeptidase 13)
- ACAN (aggrecan)
- COL9A1 (collagen type IX alpha 1 chain)
- COL1A1 (collagen type I alpha 1 chain)
- COL5A1 (collagen type V alpha 1 chain)
- PRKAR1A (protein kinase cAMP-dependent type I regulatory subunit alpha)
- COL5A2 (collagen type V alpha 2 chain)
- GNAS (GNAS complex locus)
- COL1A2 (collagen type I alpha 2 chain)
- GBA1 (glucosylceramidase beta 1)
- CCN6 (cellular communication network factor 6)
- COL3A1 (collagen type III alpha 1 chain)
- CANT1 (calcium activated nucleotidase 1)
- KIF22 (kinesin family member 22)
- HGD (homogentisate 1,2-dioxygenase)
- COMP (cartilage oligomeric matrix protein)

Link: http://compbio.charite.de/hpoweb/showterm?id=HP:0002758
